Organism: Drosophila melanogaster
Source: FlyEnrichr library GO Biological Process GeneRIF Predicted zscore
Set type: genes predicted for the term from their co-expression with genes already linked to it

Genes (9):
- Akap200 (A kinase anchor protein 200)
- BubR1 (Bub1-related kinase)
- CycY (Cyclin Y)
- drk (downstream of receptor kinase)
- emb (embargoed)
- Iswi (Imitation SWI)
- Klp61F (Kinesin-like protein at 61F)
- pav (pavarotti)
- Vang (Van Gogh)

Gene list: activation of GTPase activity (GO:0090630)
